otitis media
Homo sapiens, GenCC gene-disease validity submissions

Identifier: MONDO:0005441

Genes (1):
- SLPI (secretory leukocyte peptidase inhibitor): limited (autosomal dominant, Ambry Genetics)
